Compound: KAMEBANIN
Species: Homo sapiens
Database: DGIdb

Targets (8):
- ATAD5 (ATPase family AAA domain containing 5): DTC
- ATXN2 (ataxin 2): DTC
- GMNN (geminin DNA replication inhibitor): DTC
- HTT (huntingtin): DTC
- IDH1 (isocitrate dehydrogenase (NADP(+)) 1): DTC
- NFE2L2 (NFE2 like bZIP transcription factor 2): DTC
- PAX8 (paired box 8): DTC
- SMAD3 (SMAD family member 3): DTC
